Organism: Homo sapiens
Source: Harmonizome dataset HMDB Metabolites of Enzymes
Set type: metabolite
Association: protein-metabolite associations by manual literature curation
Measurement: association by literature curation

Genes (34):
- APOA1 (apolipoprotein A1)
- APOA4 (apolipoprotein A4)
- APOA5 (apolipoprotein A5)
- APOB (apolipoprotein B)
- APOC3 (apolipoprotein C3)
- APOE (apolipoprotein E)
- CD36 (CD36 molecule (CD36 blood group))
- CEL (carboxyl ester lipase)
- CES1 (carboxylesterase 1)
- CETP (cholesteryl ester transfer protein)
- CPT1A (carnitine palmitoyltransferase 1A)
- CPT1B (carnitine palmitoyltransferase 1B)
- CPT2 (carnitine palmitoyltransferase 2)
- DGAT1 (diacylglycerol O-acyltransferase 1)
- DGAT2 (diacylglycerol O-acyltransferase 2)
- LIPA (lipase A, lysosomal acid type)
- LIPC (lipase C, hepatic type)
- LIPE (lipase E, hormone sensitive type)
- LIPF (lipase F, gastric type)
- LIPG (lipase G, endothelial type)
- LPL (lipoprotein lipase)
- MGLL (monoglyceride lipase)
- MOGAT1 (monoacylglycerol O-acyltransferase 1)
- MOGAT2 (monoacylglycerol O-acyltransferase 2)
- MOGAT3 (monoacylglycerol O-acyltransferase 3)
- MTTP (microsomal triglyceride transfer protein)
- P4HB (prolyl 4-hydroxylase subunit beta)
- PLB1 (phospholipase B1)
- PNLIP (pancreatic lipase)
- PNLIPRP1 (pancreatic lipase related protein 1)
- PNLIPRP2 (pancreatic lipase related protein 2 (gene/pseudogene))
- PNPLA3 (patatin like domain 3, 1-acylglycerol-3-phosphate O-acyltransferase)
- PNPLA4 (patatin like domain 4, phospholipase and triacylglycerol lipase)
- SLC27A1 (solute carrier family 27 member 1)

Gene set: TG(18:3(9Z,12Z,15Z)/18:4(6Z,9Z,12Z,15Z)/20:5(5Z,8Z,11Z,14Z,17Z))
Link: http://www.hmdb.ca/metabolites/HMDB55319
